# GOBP_REGULATION_OF_INSULIN_LIKE_GROWTH_FACTOR_RECEPTOR_SIGNALING_PATHWAY

Organism: Homo sapiens
Source: MSigDB 2026.2.Hs, GO biological process

regulation of insulin-like growth factor receptor signaling pathway

Members (23):
- BMP2 (bone morphogenetic protein 2)
- BMP5 (bone morphogenetic protein 5)
- CDH3 (cadherin 3)
- CILP (cartilage intermediate layer protein)
- GH1 (growth hormone 1)
- GHRH (growth hormone releasing hormone)
- GHRHR (growth hormone releasing hormone receptor)
- IGF1 (insulin like growth factor 1)
- IGFBP1 (insulin like growth factor binding protein 1)
- IGFBP2 (insulin like growth factor binding protein 2)
- IGFBP3 (insulin like growth factor binding protein 3)
- IGFBP4 (insulin like growth factor binding protein 4)
- IGFBP5 (insulin like growth factor binding protein 5)
- IGFBP6 (insulin like growth factor binding protein 6)
- INPPL1 (inositol polyphosphate phosphatase like 1)
- MIR1-1 (microRNA 1-1)
- MIR29C (microRNA 29c)
- MYORG (myogenesis regulating glycosidase)
- NKX3-1 (NK3 homeobox 1)
- PHIP (PHIP subunit of CUL4-Ring ligase complex)
- THORLNC (testis associated oncogenic lncRNA)
- WNT1 (Wnt family member 1)
- ZFAND2B (zinc finger AN1-type containing 2B)

Exact source: GO:0043567
